# laryngeal squamous cell carcinoma

Organism: Drosophila melanogaster
Source: Alliance of Genome Resources disease annotations
Evidence codes: IEA electronic annotation

A laryngeal carcinoma that has material basis in squamous cells.

Associated genes (15):
- slp1 (sloppy paired 1): marker via orthology, IEA based on FOXL2 (Hsa)
- Cat (Catalase): marker via orthology, IEA based on CAT (Hsa)
- hyx (hyrax): marker via orthology, IEA based on CDC73 (Hsa)
- sl (small wing): marker via orthology, IEA based on PLCG1 (Hsa)
- CG7497 (uncharacterized protein): marker via orthology, IEA based on PTGER2 (Hsa)
- ry (rosy): marker via orthology, IEA based on XDH (Hsa)
- Mkk4 (MAP kinase kinase 4): marker via orthology, IEA based on MAP2K4 (Hsa)
- Dif (Dorsal-related immunity factor): marker via orthology, IEA based on RELA (Hsa)
- Gpxl (Glutathione peroxidase-like): implicated via orthology, IEA based on GPX1 (Hsa) | marker via orthology, IEA based on GPX1 (Hsa)
- CatB (Catalase B): marker via orthology, IEA based on CAT (Hsa)
- Egfr (Epidermal growth factor receptor): marker via orthology, IEA based on EGFR (Hsa), ERBB2 (Hsa), ERBB3 (Hsa), ERBB4 (Hsa)
- dl (dorsal): marker via orthology, IEA based on RELA (Hsa)
- spel1 (spellchecker1): marker via orthology, IEA based on MSH2 (Hsa)
- Mlh1 (Mlh1): marker via orthology, IEA based on MLH1 (Hsa)
- Cortactin (cortactin): implicated via orthology, IEA based on CTTN (Hsa)

Identifier: DOID:2876
Synonyms: epidermoid carcinoma of the larynx; squamous cell carcinoma of larynx
Parent terms: is a squamous cell carcinoma; is a laryngeal carcinoma
